negative regulation of toll-like receptor 9 signaling pathway
Homo sapiens, Gene Ontology annotations

Any process that stops, prevents, or reduces the frequency, rate, or extent of toll-like receptor 9 signaling pathway.

Identifier: GO:0034164
Synonyms: negative regulation of TLR9 signaling pathway; negative regulation of toll-like receptor 9 signalling pathway
Parent terms: is a regulation of toll-like receptor 9 signaling pathway; is a negative regulation of cytoplasmic pattern recognition receptor signaling pathway
Regulates: negatively regulates toll-like receptor 9 signaling pathway
Aspect: biological process
Evidence codes: IBA biological aspect of ancestor; IDA direct assay; IEA electronic annotation; IMP mutant phenotype; ISS sequence or structural similarity

Genes annotated directly (6):
- RAB7B (RAB7B, member RAS oncogene family): involved in, ISS; IEA
- LILRA4 (leukocyte immunoglobulin like receptor A4): involved in, IMP PMID:16735691
- GRAMD4 (GRAM domain containing 4): involved in, ISS; IBA; IEA
- PLD3 (phospholipase D family member 3): involved in, IMP PMID:30111894; IEA
- PTPRS (protein tyrosine phosphatase receptor type S): involved in, IMP PMID:26231120
- PPT1 (palmitoyl-protein thioesterase 1): involved in, IDA PMID:14716310
